Organism: Homo sapiens
Source: DISEASES (Jensen lab), knowledge channel; confidence from 1 to 5

Genes annotated directly: confidence 5, MedlinePlus (7):
- BSCL2 (BSCL2 lipid droplet biogenesis associated, seipin)
- FBXO38 (F-box protein 38)
- GARS1 (glycyl-tRNA synthetase 1)
- HSPB1 (heat shock protein family B (small) member 1)
- HSPB3 (heat shock protein family B (small) member 3)
- HSPB8 (heat shock protein family B (small) member 8)
- REEP1 (receptor accessory protein 1)

Term: autosomal dominant distal hereditary motor neuronopathy
A spinal muscular atrophy that is characterized by progressive distal motor weakness and muscular atrophy of the peripheral nervous system without sensory impairment, that is caused by anterior horn cell degeneration, and that has material basis in autosomal dominant inheritance.
Identifier: DOID:0111198
Synonyms: autosomal dominant dHMN; autosomal dominant distal hereditary motor neuropathy; autosomal dominant distal spinal muscular atrophy
Parent terms: is a autosomal dominant disease; is a spinal muscular atrophy
Child terms with annotated genes: autosomal dominant distal hereditary motor neuronopathy 5 (3); autosomal dominant distal hereditary motor neuronopathy 2 (4)
